# RPS6KB2 (ribosomal protein S6 kinase B2)

Organism: Homo sapiens
Source: KEA3, ARCHS4.coexp library
Content: genes co-expressed with the kinase across public RNA-seq samples

Co-expressed genes (300):
ABHD17A, ACAP1, ADCK1, ADRM1, AKT1S1, ANAPC2, ANP32B, AOAH, AP1G2, ARHGAP45, ARHGDIA, ARHGEF1, ARL6IP4, ARPC1B, ARPC4, ARRB2, ARRDC1, ATAD3A, AUP1, AURKAIP1, AVPR1A, B3GAT3, BAG1, BAG2, BAK1,
BANP, BCKDHA, BICD2, BID, BIRC2, BRAT1, BRMS1, BTN2A1, BTN3A1, C1QBP, CA14, CABYR, CAPN1, CCDC124, CD48, CD7, CDC34, CDC37, CEP250, CHCHD2, CHMP4A, CICP27, CLASRP, CLIC3, CLN3,
CNBD2, COA5, COMMD4, COPE, CORO1B, COX6A1, CSK, CSNK1G2, CST7, CYBA, CYC1, DCAF15, DCTN6, DGCR6L, DHRS1, DHRS12, DNM2, DPP3, DPP7, DUS1L, E2F4, ECH1, EEF1D, EEF2K, EFTUD2,
EIF2B4, EIF3G, EMP3, EOMES, ESRRA, FAM110A, FASTK, FAU, FBXO31, FBXW5, FDX1, FER1L5, FFAR4, FTH1P1, FTH1P15, FXYD5, GAK, GFER, GFUS, GLRX, GMIP, GNB2, GOLGA6L4, GPS1, GPSM3,
GRK2, GRK6, GUK1, GUSBP2, GYS1, H2AC25, HAGH, HDAC10, HDAC4, HES2, HLA-A, HLA-E, HMGN1P14, HSF1, IFITM2, IFRD2, IFT22, IMPDH1, INO80E, IRAK1, IRF3, ISOC2, ITPA, JADE2, KIAA2013,
LAGE3, LIMD2, LMAN2, LPIN3, LSM8, LSP1, MAP2K2, MAP3K11, MAP3K8, MAZ, MBD3, MED26, METTL4, MIA2, MIDN, MRFAP1L1, MRPL12, MRPL38, MRPL48, MRPS34, MTA2, MTMR14, MYO1G, NAAA, NACA,
NACA3P, NACAP8, NADK, NCLN, NCMAP, NDUFAF4, NDUFV1, NECAP2, NFKBIL1, NHERF1, NOC2L, NOP53, NOSIP, NUBP2, OAZ1, OGFR, PAIP2, PCBP1, PCM1, PCNX3, PFN1, PHB1, PHB2, PIK3CD, PLEKHF1,
POLD2, POLDIP2, POP7, PPARD, PPP1CA, PPP1R14B, PPP1R35, PPP1R37, PPP1R7, PPP4C, PPP6R1, PRELID1, PRKCQ, PRKCSH, PRPF6, PRPSAP1, PRR13, PSME3, PTGES2, PTGR2, PTPRCAP, PVRIG, PXMP4, PYHIN1, RAB11FIP4,
RAB1B, RALY, RBM19, RHOD, RHOT2, RING1, RNF126, RNF166, RPL10P1, RPL13AP5, RPL14P1, RPL18, RPL23AP17, RPL23AP42, RPL23AP65, RPL24P4, RPL29, RPL30, RPL30P4, RPL30P7, RPL38, RPL8, RPS12, RPS12P21, RPS12P26,
RPS15, RPS19BP1, RPS2, RPS2P2, RPS2P5, RPS7P10, RPS9, RPUSD1, SF3A2, SH3BP1, SH3KBP1, SHARPIN, SHISA5, SHKBP1, SIGIRR, SLC15A4, SLC25A1, SLC25A10, SLC29A2, SLC2A4RG, SLC60A2P1, SLC68A1, SLC7A7, SLC7A9, SMARCD2,
SNRPA, SNRPB, SNRPC, SP6, SPATA4, SPNS1, SRM, SSH3, SSNA1, STARD10, STUB1, STX10, SYNGR2, SYTL1, TAGLN2, TBC1D10C, TBCB, TCF23, TGDS, TMC6, TMED9, TMEM105, TMEM126A, TMEM259, TMUB1,
TOMM40, TPH2, TRABD, TRIM68, TXNL4A, UBALD1, UCHL3, UNC13D, VAV1, VEGFB, VSIG1, WDR1, YDJC, YIF1A, YJU2B, ZAP70, ZBED11, ZBTB7B, ZBTB8B, ZDHHC12, ZDHHC5, ZNF157, ZNF428, ZNF430, ZNF580
